noradrenergic neuron differentiation
Homo sapiens, Harmonizome dataset GO Biological Process Annotations 2025

The process in which a relatively unspecialized cell acquires specialized features of an noradrenergic neuron, a neuron that secretes noradrenaline. (Gene Ontology, GO_0003357)

Link: http://amigo.geneontology.org/amigo/term/GO:0003357
Set type: biological process
Association: gene-biological process associations from curated gene annotations
Measurement: association by literature curation

Genes (7):
- SOX4 (SRY-box transcription factor 4)
- PHOX2A (paired like homeobox 2A)
- INSM1 (INSM transcriptional repressor 1)
- ASCL1 (achaete-scute family bHLH transcription factor 1)
- HAND2 (heart and neural crest derivatives expressed 2)
- PHOX2B (paired like homeobox 2B)
- SOX11 (SRY-box transcription factor 11)
